Organism: Homo sapiens
Source: ChEA3 tissue library, hematopoietic
Content: genes co-expressed with the factor in samples of this tissue

Co-expressed genes (300):
SLITRK2, RP11-113I24.1, LPIN3, LRTM1, CAMK2B, KCNJ2, AC006509.7, CHST5, C5AR2, MYO15A, DMWD, MARVELD3, MOBP, TFAP4, PKD1L2, PIF1, KLLN, SHISA2, FAM27E4, ZNF713, PCDHA5, PDE4C, TSLIG3C, AC156455.2, FUT2,
ZNF793, USHBP1, SPIRE2, C2orf92, RIMS2, FAAP20, MOGAT3, TSPAN10, HCAR1, DACT3, MPV17L, ZNF716, TACC2, TLCD2, MGP, ANKS1B, PCDHB1, PRR27, GMFB, SSTR2, FBXO48, SCN3B, CA5A, ZNF382, GHR,
CATSPERG, DRAXIN, LRRC74B, DENND2C, CELF4, HSPA4L, SCRG1, ADAMTS4, KCNJ6, PLPP2, PTPN3, OTUD7B, MDS2, GGT6, ZBTB8A, PDGFA, CHST6, ST8SIA1, GPR85, PIGR, NR1I3, ZNF483, MYH7B, CACNA1A, HAMP,
TMEM192, MGAT4C, BCAS4, CDHR4, SOX13, PRSS27, SAMD5, MYCBPAP, FRMPD1, CFAP221, PLA2G4C, ZNF774, CFAP74, CNKSR3, MPLKIP, P2RX5-TAX1BP3, IYD, DAPK2, RP11-286N22.8, RBFOX3, OPRD1, ZNF969P, SLC1A6, ARPIN, ZNF554,
SCIN, LRRC56, CYP4F8, BMPR1A, STRA6, SLC25A16, CCBE1, ZNF414, TMEM106B, RP11-111M22.2, HFE, ATP6V0D2, CYP1A2, OPA3, TRIM41, RP1-278E11.3, RP11-473P24.2, NEUROD2, PRKN, TMPRSS7, CTRC, AC016712.1, PTGIR, VSIG1, TRPM4,
DNAJC22, GLB1L3, PDZD7, AP4S1, FITM2, SDC3, RBM22P2, ZNF462, HMGB1P39, RP11-58E21.1, PLEKHD1, PROSER3, DRC9, FLT3LG, FER1L4, COLEC12, CFAP97D1, GTF2IRD1, CA6, RP11-354K4.1, FBXO43, PPP5D1P, FBXO27, MPST, RPLP0P2,
LRG1, MALL, ZNF843, EML1, NALCN, AL354828.2, CPT1C, SEC14L6, HMGN1P14, ZBTB8B, RNF207, PCDHA9, EMP2, ZNF320, HAP1, SLC60A2, PCDH11Y, SPATA17, CFAP251, FBLIM1, RHOXF2B, ABCC3, C3orf70, SLC25A45, GREB1,
LRRC36, CCDC198, FARP1, RP11-16F15.2, NPFFR1, NUGGC, BCDIN3D, SLC7A14, TCF23, RP11-1016B18.1, ADAM29, KCNJ5, SIX3, AC073065.3, H2BC26, SLC24A2, PCDHGA8, STMND1, ALG14, AGMAT, SLC29A4, DENND2A, PRELP, CAPS, DOCK8-AS1,
AFMID, ST8SIA5, RAD51D, Z97634.3, KREMEN1, CPAMD8, GALNT9, RSPH10B, GSDMA, CCNB3P1, ZNF70, KCNG4, ZNF556, DMC1, ABRAXAS1, STPG1, RAPGEF4, SCAND2P, MAGI2, RFTN2, ZNF527, KSR2, MSANTD1, AC110926.4, GPR83,
RSPH10B2, SYP, LASP1NB, C1orf167, TMEM120B, UQCRHL, GJC1, FUT9, DNAL1, GSDMB, SPPL2A, TTYH1, AVIL, DCBLD1, HINFP, DNAAF1, SHE, CYP3A43, DDX25, CXCL14, KB-1980E6.2, PTGR2, CCR4, GDA, MTHFD2P1,
KCNK3, ANKS4B, FAM3A, MRPS17P1, TRIM16L, LRRN4CL, POPDC1, C4orf36, METTL2B, PNLIPP1, PLCD3, RP11-382D8.5, INGX, ACOT11, RP11-484L7.1, SAG, NUPR1, ODAD1, RPP14, SLC51A, A1BG, SYNPO2L, FLRT2, AGBL4, MAST1,
RP1-296G17.3, PLEKHH3, SLC60A2P1, CYP2B6, ZNF19, SULT2A1, TMEM213, ACBD7, TRIM72, SLC36A2, ECHDC2, RPS6KA6, LRRC49, ZNF557, DNAH7, SLC25A34, CDKL5, ATCAY, SERPINA10, PLEKHH2, RP11-613M5.2, WDR62, SH2D3A, PGBD5, RHBG

Transcription factor: KLF15 (KLF transcription factor 15)
